regulation of DNA double-strand break processing
Xenopus tropicalis, Gene Ontology annotations

Any process that modulates the frequency, rate or extent of DNA double-strand break processing.

Identifier: GO:1903775
Parent terms: is a regulation of DNA metabolic process
Regulates: regulates DNA double-strand break processing
Aspect: biological process
Evidence codes: IBA biological aspect of ancestor; IEA electronic annotation

Genes annotated directly (1):
- helb (helicase (DNA) B): acts upstream of or within, IEA | involved in, IBA
